# positive regulation of endoplasmic reticulum stress-induced intrinsic apoptotic signaling pathway

Organism: Rattus norvegicus
Source: Gene Ontology annotations
Aspect: biological process
Evidence codes: IBA biological aspect of ancestor; IEA electronic annotation; ISO sequence orthology; ISS sequence or structural similarity

Any process that activates or increases the frequency, rate or extent of an endoplasmic reticulum stress-induced intrinsic apoptotic signaling pathway.

Genes annotated directly (10):
- Eif2ak3 (eukaryotic translation initiation factor 2 alpha kinase 3): acts upstream of or within, ISO
- Bok (BCL2 family apoptosis regulator BOK): involved in, ISS; IEA; ISO
- Nck1 (NCK adaptor protein 1): involved in, IBA; IEA; ISO
- Spop (speckle type BTB/POZ protein): acts upstream of or within, ISO
- Rnf183 (ring finger protein 183): involved in, IBA; ISO
- Ddit3 (DNA-damage inducible transcript 3): involved in, ISO
- Serinc3 (serine incorporator 3): acts upstream of or within, ISO
- Nck2 (NCK adaptor protein 2): involved in, IBA; IEA; ISO
- Sirt1 (sirtuin 1): involved in, ISO
- Ptpn2 (protein tyrosine phosphatase, non-receptor type 2): involved in, ISO

Identifier: GO:1902237
Synonyms: positive regulation of apoptosis in response to ER stress; positive regulation of apoptosis triggered by ER stress; positive regulation of endoplasmic reticulum stress-induced apoptosis; positive regulation of ER stress-induced apoptosis; positive regulation of intrinsic apoptotic signaling pathway in response to endoplasmic reticulum stress; positive regulation of intrinsic apoptotic signaling pathway induced by endoplasmic reticulum stress
Parent terms: is a regulation of endoplasmic reticulum stress-induced intrinsic apoptotic signaling pathway; is a positive regulation of response to endoplasmic reticulum stress; is a positive regulation of intrinsic apoptotic signaling pathway
Regulates: positively regulates intrinsic apoptotic signaling pathway in response to endoplasmic reticulum stress
